Organism: Mus musculus
Source: miEAA, miRTarBase mature

microRNAs (12):
- mmu-let-7b-5p
- mmu-miR-149-5p
- mmu-miR-15a-5p
- mmu-miR-30a-5p
- mmu-miR-30b-5p
- mmu-miR-30c-5p
- mmu-miR-30d-5p
- mmu-miR-30e-5p
- mmu-miR-329-3p
- mmu-miR-362-3p
- mmu-miR-384-5p
- mmu-miR-9-5p

microRNA set: Reep4
